Organism: Homo sapiens
Source: miEAA, NPInter mature

microRNAs (13):
- hsa-miR-127-3p
- hsa-miR-1825
- hsa-miR-320a-3p
- hsa-miR-320b
- hsa-miR-320c
- hsa-miR-320d
- hsa-miR-369-3p
- hsa-miR-4267
- hsa-miR-4299
- hsa-miR-512-3p
- hsa-miR-572
- hsa-miR-655-3p
- hsa-miR-943

microRNA set: PIGN
